# 5'-3' dna helicase activity

Organism: Homo sapiens
Source: Harmonizome dataset GO Molecular Function Annotations 2015
Set type: molecular function

Catalysis of the unwinding of the DNA helix in the direction 5' to 3'. (Gene Ontology, GO_0043139)

Genes (7):
ERCC2 RUVBL2 DNA2 HELB IGHMBP2 TWNK PIF1

Link: http://amigo.geneontology.org/amigo/term/GO:0043139
